Organism: Aspergillus nidulans FGSC A4
Source: Gene Ontology annotations
Aspect: molecular function
Evidence codes: IBA biological aspect of ancestor; IEA electronic annotation

Genes annotated directly (4):
- ANIA_07760 (BAR and SH3 domain-containing protein): contributes to, IBA
- ANIA_02516 (amphiphysin): contributes to, IBA
- fis1: enables, IBA
- ANIA_08831 (amphiphysin-like protein RVS161): contributes to, IBA

Genes annotated directly: enables, IEA (10):
- ANIA_02877 (OSBP family protein)
- ANIA_03424 (oxysterol-binding protein related protein OSH3)
- ANIA_03452 (putative oxysterol binding protein (Orp8))
- ANIA_03627 (uncharacterized protein)
- ANIA_03807 (OSBP family protein)
- ANIA_05624 (C2 domain protein)
- ANIA_06169 (uncharacterized protein)
- ANIA_09063 (uncharacterized protein)
- mdm12 (ERMES complex subunit MDM12)
- mdm34

Genes annotated directly: enables, IBA; IEA (4):
- ANIA_02757 (SMP domain-containing protein)
- ANIA_03738 (uncharacterized protein)
- ANIA_09149 (putative membrane bound C2 domain protein (vp115))
- mmm1 (ERMES complex subunit MMM1)

Further genes annotated to more specific terms (54):
- ANIA_05224 (ENTH domain protein)
- ANIA_00837 (putative gelsolin repeat protein)
- atg8
- exo70
- anxc4 (annexin ANXC4)
- ANIA_01062 (acyl-CoA-binding domain-containing protein)
- ANIA_01074 (glycine decarboxylase subunit H)
- ANIA_02427 (annexin)
- ANIA_05579 (membrane morphogenesis protein VPS13)
- uncA (kinesin-3 motor protein uncA)
- ANIA_10594 (sorting nexin-3)
- ANIA_06752 (acyl-CoA oxidase aoxA)
- ANIA_03696 (epsin)
- ANIA_02762 (acyl-CoA dehydrogenase)
- ANIA_02766 (1-phosphatidylinositol-4-phosphate 5-kinase)
- ANIA_05829 (putative nuclear migration protein)
- ANIA_07037 (ESCRT-II subunit protein VPS36)
- rcoA (protein rcoA)
- ANIA_00462 (GTP-Rho binding exocyst subunit SEC3)
- ANIA_02215 (GRAM and VASt domain-containing protein)
- pkcA (protein kinase C pkcA)
- ANIA_04499 (protein nsp1)
- ANIA_03147 (GLTP domain-containing protein)
- pfy1 (profilin)
- hsv2
- ANIA_01357 (choline-phosphate cytidylyltransferase)
- ANIA_04349 (dDENN domain protein)
- atg18
- adaB (chromatin-binding transcription regulator ADA2)
- ANIA_10999 (uncharacterized protein)
- ANIA_03821 (uncharacterized protein)
- ANIA_04963 (formin-binding protein HOF1)
- mvp1 (sorting nexin Mvp1)
- ANIA_00861 (autophagy-related protein 27)
- ANIA_01462 (cytoskeletal protein-binding protein SLA1)
- ncr1 (sphingolipid transporter)
- ANIA_01093 (dynamin-related GTPase MGM1)
- vps27 (ESCRT-0 subunit protein VPS27)
- snx41
- ANIA_04406 (putative integral ER membrane protein Scs2)
- ANIA_02756 (protein slaB)
- atg2 (protein atg2)
- svf1
- ANIA_05904 (uncharacterized protein)
- ANIA_02224 (retromer subunit VPS17)
- ANIA_01157 (protein gle1)
- ANIA_05705 (GOLPH3/VPS74 family protein)
- ANIA_08404 (YbhB/YbcL family Raf kinase inhibitor-like protein)
- ANIA_01606 (annexin)
- apsA (protein apsA)
- npc2
- sho1 (osmosensor SHO1)
- ANIA_06765 (acyl-CoA oxidase aoxB)
- ANIA_06304 (Sin1 family protein)

GO term: lipid binding
Binding to a lipid.
Identifier: GO:0008289
Parent terms: is a binding
Child terms with annotated genes: steroid binding (8); fatty acid binding (3); phospholipid binding (42); diacylglycerol binding (3); sphingolipid binding (2); fatty acid derivative binding (3)
